Compound: metformin
Species: Homo sapiens
Database: DSigDB
Evidence: text mining of abstracts

Genes named with it (189):
- MYC: PMID 24980829, 22643892, 25056111, 22575507, 24130167, 24130167
- SLC47A1: PMID 20016398, 21923552, 24238901, 20065018, 23562376, 23562376
- BBS9: PMID 23767354, 24374443, 23675288, 21645757, 23146185, 21486526
- COX8C: PMID 22547055, 24494015, 24399729, 21147283, 22977252, 22977252
- TNFAIP1: PMID 22799121, 23402786, 24972480, 20488910, 22450005, 24018893
- SLC2A4: PMID 23457588, 21409411, 22572996, 24480115, 24337852, 20816671
- MMP2: PMID 22263023, 23660683, 24691570, 21311678, 23741061, 24812633
- DPP4: PMID 20583949, 24639059, 23319298, 23319298, 22314210, 21424146
- LEP (leptin): PMID 25098041, 19772969, 24605899, 23377194, 20303124, 23674518
- LNPEP: PMID 19338997, 23132321, 22683137, 21930210, 22669803, 20609969
- MPP2: PMID 21430707, 24676803, 24676803, 23819460, 20972533, 23278693
- BID: PMID 20109208, 21733056, 24400655, 22018679, 24362411, 23592934
- ATIC (5-aminoimidazole-4-carboxamide ribonucleotide formyltransferase/IMP cyclohydrolase): PMID 20229055, 22564403, 21992792, 21572254, 23523792, 23612073
- ADK: PMID 24357937, 20064937, 21059655, 21265739, 23585020
- PPARGC1A: PMID 24317794, 23166782, 24399729, 20093281, 22359576, 24558078
- PIK3CD: PMID 20197055, 20197055, 25051360, 23986086, 24166148
- PTPN1: PMID 22547055, 21585203, 21585203, 22428467, 22428467, 22493491
- SHBG: PMID 20691435, 24374006, 21194687, 23168523, 20716558, 21575951
- SLC22A2 (solute carrier family 22 member 2): PMID 19454315, 22407892, 21270793, 21523786, 23709117, 23709117
- H2AX: PMID 23891756, 22843031, 22067284, 21356574, 24677687, 23363784
- SLC47A2: PMID 20016398, 23417334, 23831838, 23831838, 23435786, 23652408
- IGFBP1: PMID 23794020, 21810918, 21597332, 24921909, 24627035, 24603137
- STK11: PMID 23077661, 21301998, 23991948, 21575951, 21572254, 22525678
- FOXO3: PMID 23197693, 22717640, 25056111, 23819460, 22038047, 24257750
- INSR: PMID 22215905, 20201993, 21946410, 21597332, 24627035, 24603137
- ISYNA1: PMID 24011132, 21554121, 24911275, 21083698, 22898050, 24053326
- MMP9: PMID 25075039, 25075039, 22263023, 20035912, 20664613, 20812964
- IRF6: PMID 19617399, 22330083, 24097562, 24905518, 21091653, 21338323
- BRD2: PMID 20180027, 25098041, 20938417, 23846817, 20500102, 23361456
- SETD2: PMID 21419041, 23244125, 22171692, 24788596, 21282369
- IL10: PMID 21098866, 23019312, 23111552, 19922961, 24009539, 24716225
- NFKBIL1: PMID 23248200, 22394605, 22394605, 20406215, 20406215
- ZNF273: PMID 25054464, 22735220, 24008167, 21346692, 20331505, 24308813
- REEP5: PMID 20402634, 22619731, 20707611, 20217513, 20462426, 23537430
- ADIPOR1: PMID 21907790, 23875783, 20470935, 21129760, 21901280, 24675468
- SIRT1: PMID 22717640, 24446723, 24071688, 24372553, 20812964, 23936124
- SLC22A3: PMID 23562376, 23562376, 21523786, 22132214, 22086681, 22333578
- CRTC2: PMID 20300828, 23846817, 24437490, 20093281, 20093281, 24823468
- IGLL2P: PMID 22431419, 23688491, 21205874, 23940976, 20189584, 22184060
- IRS2: PMID 24980829, 21801267, 22643892, 21597332, 22493491, 21209036
- HNF4A: PMID 24399729, 20739883, 21518407, 21169132, 24558078
- TLK2: PMID 22717640, 21467792, 20599814, 21968881, 25018645, 21619869
- CD40LG: PMID 23806481, 21839072, 21808640, 20696287, 21527115
- RETN: PMID 21126943, 20015525, 20151774, 20204498, 22359978, 24530118
- SULT2A1: PMID 23199540, 19111298, 21518135, 21530060, 22522778
- SH2B3: PMID 20210571, 21518407, 23922447, 23922447, 21169132
- FBRS: PMID 23068960, 22451180, 22005339, 24639797, 23082447, 23087748
- TCOF1: PMID 20813708, 22252099, 23358473, 24398515, 23879009
- PTEN: PMID 22322462, 23974492, 24077915, 24378094, 24747132, 21465524
- KCNJ11: PMID 22385882, 24442125, 24442125, 20823565, 21518407, 24324494
- ICAM1: PMID 24009856, 23744427, 24710641, 23107042, 22864903, 24791887
- UBL4A: PMID 21147013, 21147013, 24296614, 23453307, 20566445, 20632297
- ALB: PMID 21823043, 20158555, 23523792, 20570383, 21205874, 23386390
- EDN1 (endothelin 1): PMID 23879830, 24809794, 22713099, 19933994, 22610957, 22610957
- HMOX1: PMID 23707609, 23707609, 23324179, 22700432, 24943970, 23566811
- EREG: PMID 20307532, 22361631, 20656475, 24250557, 25051360
- NAMPT: PMID 24728163, 19111298, 23624419, 21126943, 21733059, 20093281
- CDT1: PMID 20350646, 20350646, 22418036, 22418036, 24788596, 22440191
- ZMPSTE24: PMID 20625965, 24485160, 21851176, 21851176, 23091851
- KRT6B (keratin 6B): PMID 23810664, 24813487, 23709654, 22787177, 24193408, 24193408
- AGT: PMID 22829804, 22293193, 22714800, 23889981, 23324179, 23746755
- CYP2C8: PMID 21336994, 21336994, 22416982, 23395946, 23846817, 21690265
- G6PC1: PMID 22758368, 21363927, 21625448, 21491251, 21491251, 19799987
- MET (MET proto-oncogene, receptor tyrosine kinase): PMID 24782665, 23450056, 25045434, 22237688, 24521306, 24288442
- PLXNA2: PMID 22407892, 21241199, 24764147, 24533710, 21697722, 20859243
- POLD4: PMID 23228696, 22982676, 24138903, 20739620, 20696287, 23315983
- TNF: PMID 20034685, 20371705, 20392164, 22688336, 21414336, 23611575
- PR@: PMID 23636908, 23292119, 24774412, 20804053, 20015525
- SLC22A1: PMID 22407892, 21270793, 21270793, 21575951, 20883471, 21523786
- ASRGL1: PMID 22676459, 23129960, 22805719, 21187071, 24296614, 22326821
- DHDDS: PMID 24374443, 22009334, 22568883, 24326426, 20465367, 23449382
- COG3: PMID 22201593, 21609436, 23695170, 24145418, 20222801, 22576211
- CEACAM1: PMID 19772969, 20130841, 21083700, 24812633, 23907773, 19594306
- FOXO1 (forkhead box O1): PMID 24372553, 20102700, 22342903, 21602511, 24257750, 22809027
- CEBPZ: PMID 22107872, 23395946, 21895401, 21600878, 24009772, 24943970
- VCAM1: PMID 22288732, 23382195, 23942242, 21865358, 22681705, 22681705
- SERPINB2: PMID 23563040, 22288732, 22716204, 24457404, 24457404, 21735693
- ATM: PMID 22170748, 22453232, 23632475, 22067284, 24281401, 24533710
- ABCA1: PMID 22266668, 21895401, 22233681, 23273975, 21304221, 22714800
- ROS1: PMID 24028077, 24375278, 21979311, 21098866, 20814239, 23108012
- PLXNA3: PMID 24205943, 20003069, 23704672, 21098347, 23948125, 19703812
- PLAT: PMID 21735693, 21735693, 22892913, 24622715, 23981104, 23981104
- AKR1B1: PMID 20691435, 24129850, 23112417, 24130167, 24437490, 24599513
- LCN1: PMID 23960763, 22491167, 23767354, 22830002, 23362830
- RUNX2 (RUNX family transcription factor 2): PMID 21839072, 21839072, 24025223, 21187071, 19628413, 19594306
- FFAR1 (free fatty acid receptor 1): PMID 22374408, 22374408, 23848179, 23848179, 22913896
- TP53: PMID 21447859, 21720999, 21720999, 23891087, 21543517, 21540236
- CASP3: PMID 24589588, 24297263, 23395153, 20215500, 21725590, 22575507
- RNASEH2A (ribonuclease H2 subunit A): PMID 22138650, 20371705, 23264620, 23135276, 23141431, 23141431
- SOD1: PMID 22754925, 23129960, 23600144, 22627169, 24858012
- SCN5A: PMID 21593045, 24680396, 21606131, 24290658, 20687400, 21982727
- EIF4EBP1: PMID 21680296, 22500211, 22108913, 22402126, 20668229, 24269881
- PGR: PMID 22689798, 24774412, 23222299, 22774523, 22189713, 22093824
- TNFSF11: PMID 22703658, 22703658, 22964327, 24074896, 21726411, 20696287
- DHFR: PMID 22170748, 20798864, 20853715, 23525940, 22837722, 23587351
- IL18: PMID 22688551, 19922961, 20730705, 20730705, 23086037, 24651545
- HRAS: PMID 25033808, 23877793, 24504677, 24077915, 24166148
- FABP4: PMID 20102700, 20102700, 21605000, 21605000, 23480783, 22886403
- GPX1: PMID 22568212, 23350204, 24669211, 22152778, 23000260, 21311678
- BTF3P11: PMID 22703658, 22703658, 22964327, 24074896, 21726411, 21618594
- PON2: PMID 22686204, 22536512, 22536512, 23600144, 24517721, 23802228
- HSD11B1: PMID 20068014, 21628353, 21142615, 19713950, 20980414, 19808929
- GLP1R: PMID 24861909, 20824235, 22267301, 22284242, 21391833, 23966754
- SLC17A5: PMID 22330083, 24402015, 24071688, 23166628, 22097345, 22805719
- APRT: PMID 20442309, 22766107, 22262811, 20966509, 21947382, 22561086
- AURKB: PMID 22120436, 24916949, 24988623, 22644486, 24662793, 20012266
- NFKB2: PMID 20371705, 20465100, 22562515, 22863784, 23646483, 22540890
- RARRES2 (retinoic acid receptor responder 2): PMID 24843782, 22445233, 23906870, 24762064, 23061989, 23121473
- OPTN: PMID 21316309, 24662521, 23305245, 21954641, 24668601, 22841520
- ADA: PMID 22799121, 21035225, 22122222, 20352408, 23188594, 23643613
- VWF: PMID 22716204, 21735693, 22068032, 23942242, 23981104, 21424914
- CYP2B6: PMID 23188594, 20686344, 20686344, 22815988, 24252946
- PRL: PMID 21316309, 23988170, 22711171, 21856600, 23608322, 20624011
- VEGFA: PMID 20035912, 24649970, 23653852, 24764656, 20357375, 21830453
- PAX3: PMID 24809794, 23983188, 23974492, 19906888, 24157941, 22773548
- EGFR: PMID 24844651, 24100792, 24764656, 20305377, 24322659, 22189713
- SLC7A1: PMID 21279277, 22754925, 24622318, 21137239, 23350204, 24669211
- WDTC1: PMID 24462282, 21782450, 23747347, 21209024, 23720772, 21750398
- F3: PMID 20371705, 21463616, 24274772, 19330342, 22716204
- BCL2: PMID 24372553, 24577086, 24612549, 22260211, 21388661, 25036861
- ERBB2: PMID 22565037, 23613388, 22333588, 20465505, 20458531, 24107633
- LIPE (lipase E, hormone sensitive type): PMID 24646259, 24136225, 23737819, 21338323, 20043143, 21455728
- GGH: PMID 22701839, 19771523, 21157309, 23940976, 23173578, 24100330
- CBL (Cbl proto-oncogene): PMID 21382619, 22837722, 20844707, 20844707, 23806481, 21371472
- PRRT2: PMID 21932175, 23612973, 20089385, 21835890, 24843413, 24023727
- INS: PMID 20124139, 20825743, 24569407, 24734057, 21088829, 20649627
- CAV3: PMID 20814239, 20814239, 20089385, 22038047, 22038047, 24943970
- GINS1: PMID 24362725, 21625448, 21958877, 19929925, 20222801, 20228137
- RHO: PMID 22383396, 22288732, 22262266, 24428098, 24078137, 22562515
- MAPK3: PMID 21995500, 20371705, 19906888, 23889981, 24252946, 21619869
- PCNA: PMID 20683653, 24806290, 20810669, 24157941, 23449430, 24351837
- POMC: PMID 22325091, 22950061, 23705823, 23564338, 20413513, 20624011
- GIP: PMID 22397507, 24321717, 23859800, 20417856, 23818788, 21239518
- PRKAB1: PMID 21947382, 20682687, 20682687, 23169238, 23169238, 23169238
- SREBF1: PMID 24362725, 19929925, 24316371, 21647332, 21459323
- NSG1: PMID 20403647, 24931021, 24372553, 22090360, 19906888, 22773548
- CD44: PMID 22565037, 22086681, 25056111, 23667692, 24190252
- CDK4: PMID 24806290, 24351837, 23229592, 22608319, 22608319
- TYRP1: PMID 24569407, 24569407, 23194004, 24971882, 20189584, 25050251
- PTK2B: PMID 21552292, 22472105, 22472105, 21911047, 23169238, 21190977
- NDUFA5: PMID 25100057, 24842104, 24843020, 24898534, 22134189, 22524437
- CYBB: PMID 20123087, 24521306, 24432311, 24401231, 24561578
- ACE: PMID 23285665, 23285665, 21223578, 21819173, 20158555, 20113524
- DIANPH: PMID 20123087, 21905281, 21905281, 22467184, 21560355, 19833907
- TCF7L2: PMID 21114608, 21114608, 23509454, 20739883, 24233023, 24324494
- DDR2: PMID 23257779, 24151282, 24252946, 24437490, 24823465, 24991532
- ACKR5: PMID 20956498, 21250975, 22288732, 21808640, 22864903, 20357375
- GCK: PMID 20627287, 24464861, 23287698, 23464532, 23218712, 21994424
- SELE: PMID 24710641, 22288732, 24594096, 23359066, 21835486, 23981104
- PNPLA3: PMID 21372608, 25098218, 24331592, 19772969, 21862237, 20509857
- HERC2: PMID 21199270, 21199270, 20816671, 23894862, 22359576, 20671408
- MRFAP1: PMID 20824235, 20649032, 24694876, 24402015, 24843737, 24340348
- SLC25A20: PMID 21725590, 20686344, 22815988, 24252946, 24252946, 24853320
- SLC5A4: PMID 22988715, 20872321, 23461781, 23631443, 22795925, 24186878
- TSC1: PMID 21047255, 21368581, 23991948, 21720999, 21572254, 24265196
- HK1: PMID 23797762, 21161335, 21709633, 20861072, 24530383, 24530383
- FGF21: PMID 23873427, 23118742, 23118742, 24041694, 24041694, 23173578
- PNPLA2 (patatin like domain 2, triacylglycerol lipase): PMID 23737819, 22248012, 24288442, 21958877, 21129760
- RAPGEF5: PMID 22592422, 23436488, 21454723, 19833907, 23013954
- HSPA5: PMID 24589588, 22445233, 19929925, 24009772, 21329808
- VIPR1: PMID 20214894, 20214894, 23857221, 23112417, 23112417, 24193408
- HLP: PMID 21690265, 22025849, 22342832, 22440191, 21920351, 22339447
- ESR1: PMID 21419041, 23694994, 22689798, 24612549, 25045284, 22041887
- SLC22A8: PMID 21161335, 24487120, 24487120, 24026623, 23280877
- IRS4: PMID 20135346, 22688336, 24362725, 24337852, 20977583, 20977583
- STAT3: PMID 21862237, 24577086, 24577086, 24789104, 22325091, 22325091
- HBB: PMID 24687169, 23776693, 21537424, 22275444, 24511228, 20878643
- KAT5: PMID 22686204, 22963881, 23667692, 23600144, 20089385, 24517721
- DECR1: PMID 24265196, 24521306, 23324179, 23030449, 24285728, 24023727
- MPO: PMID 20638057, 20053525, 22330083, 21554121, 24594096, 21091653
- PITX1: PMID 24554512, 20852028, 22879630, 19815243, 21031343, 21955147
- CYGB: PMID 22475684, 23325481, 21690265, 24105977, 22185841, 23894862
- BEST1: PMID 22260890, 24183301, 24877743, 23704673, 24476122
- MTOR: PMID 23880192, 22611195, 20810671, 23587351, 21167452, 21924289
- ATP8A2: PMID 24405721, 24842104, 21947382, 21992792, 23041548, 24462282
- RPS6KB1 (ribosomal protein S6 kinase B1): PMID 23525940, 21680296, 22500211, 20305377, 23824960, 23449430
- IGF1 (insulin like growth factor 1): PMID 22337149, 21084729, 19906888, 22593429, 22038047, 22442749
- ACACA (acetyl-CoA carboxylase alpha): PMID 22644486, 20569514, 20938634, 20477759, 21584245, 23589723
- TAOK1: PMID 23942093, 21098866, 24791887, 22562515, 21054339, 24204674
- CYCS: PMID 20164825, 21979311, 24231192, 23341947, 24675468, 24032601
- PPARG: PMID 20409333, 20590738, 21799688, 22469973, 20852028, 24011132
- SERPINA12: PMID 23225237, 21802961, 23624419, 21031343, 23744726, 21325745
- ST3GAL4 (ST3 beta-galactoside alpha-2,3-sialyltransferase 4): PMID 24071688, 24971882, 20559501, 20869956, 22329512, 22809027
- GCG: PMID 20465124, 21602430, 20662475, 24762094, 23473026, 20824235
- EPHB2: PMID 24446492, 23462329, 21936900, 23531341, 24480115, 19887597
- TRAPPC9: PMID 23613388, 22774523, 22844726, 23671512, 24195588
- IL6: PMID 21220315, 24554512, 21801267, 24080374, 24080374, 24789104
- ADIPOR2: PMID 23497197, 21907790, 20470935, 21129760, 24797033, 24675468
- LDHA: PMID 22837722, 24601227, 24898534, 19732755, 22843031, 22666520
